Organism: Caenorhabditis elegans
Source: WormEnrichr library Coexpression Predicted GO Biological Process 2018
Set type: genes predicted for the term from their co-expression with genes already linked to it

Genes (200):
acly-2, agef-1, alkb-8, ama-1, apc-17, arid-1, atx-2, C01F1.6, cand-1, cars-1, cdk-12, ced-1, ced-7, cept-2, chc-1, clh-5, clh-6, clr-1, cls-2, cmtr-1, cnt-1, cogc-1, copa-1, copb-1, copb-2,
copg-1, cul-3, cyld-1, daf-2, daf-4, daf-8, dagl-2, depd-5, dhc-1, dhhc-7, dhhc-8, dnj-13, ears-1, eat-17, eat-6, eel-1, egl-10, egl-4, ego-2, emb-8, epg-3, epg-5, F10G7.10, F22G12.4, F25G6.9,
F44E7.4, F55F10.1, farl-11, fln-1, fzr-1, gap-3, gck-4, gcn-1, gei-17, gex-3, gld-4, gon-2, hecd-1, hgap-2, hipr-1, hpo-11, hrde-1, hsp-1, hsp-6, hsp-90, ikke-1, ints-1, itsn-1, K02F3.2, kcc-1,
lat-1, lem-2, let-363, let-711, let-765, lin-13, lin-36, lin-41, lin-7, lpd-3, lrp-1, lrp-2, luc-7L3, M04F3.5, mak-1, marc-6, mdt-17, mel-28, mml-1, mnk-1, mrck-1, mrp-4, mrp-7, ncr-1, nhl-2,
nkb-1, nmy-2, npp-14, npp-3, npp-7, npp-9, nprt-1, ntl-3, nurf-1, nxf-1, pad-1, par-1, par-3, par-4, pcf-11, pde-2, pezo-1, pgm-1, phka-1, phkb-1, pifk-1A, pigk-1, piki-1, pitr-1, plx-1,
pod-2, ppk-3, psme-4, pst-1, pygl-1, R06F6.8, rabx-5, rbc-1, rde-12, rle-1, rme-8, rpm-1, rpn-2, rrf-3, sax-2, sax-7, scc-2, sec-16A.1, sec-31, sel-2, skn-1, sma-1, smg-1, snf-6, snrp-200,
soap-1, spl-3, sqd-1, sqv-6, ssl-1, T04A8.7, taf-6.2, tat-3, tat-5, tbc-14, tbc-17, tbc-9, ten-1, tftc-1, tol-1, top-3B, trpp-8, tsg-101, tsn-1, ttc-7, tub-2, uba-1, ubr-1, unc-11, unc-116,
unc-16, unc-26, unc-34, unc-40, unc-44, unc-53, uso-1, vab-1, vab-10, vps-11, vps-13D, vps-15, vps-35, vps-50, vps-54, W07E11.1, wrn-1, wve-1, xpd-1, Y41D4A.4, Y54E2A.4, Y59C2A.2, zoo-1, zyg-8, zyg-9

Gene list: positive regulation of transport (GO:0051050)
